# gamma-butyrobetaine dioxygenase activity

Organism: Caenorhabditis elegans
Source: Gene Ontology annotations
Aspect: molecular function
Evidence codes: IEA electronic annotation

Catalysis of the reaction: 2-oxoglutarate + 4-(trimethylammonio)butanoate + O2 = carnitine + CO2 + succinate.

Genes annotated directly (1):
- gbh-1 (putative gamma-butyrobetaine dioxygenase): enables, IEA

Identifier: GO:0008336
Synonyms: g-butyrobetaine dioxygenase activity; gamma-butyrobetaine,2-oxoglutarate dioxygenase activity
Parent terms: is a 2-oxoglutarate-dependent dioxygenase activity
